# folate import across plasma membrane

Organism: Mus musculus
Source: Gene Ontology annotations
Aspect: biological process
Evidence codes: IDA direct assay; IEA electronic annotation; IMP mutant phenotype; ISO sequence orthology

The directed movement of folic acid from outside of a cell, across the plasma membrane and into the cytosol.

Genes annotated directly (3):
- Lrp2 (low density lipoprotein receptor-related protein 2): involved in, IMP PMID:24639464
- Slc19a1 (solute carrier family 19 (folate transporter), member 1): involved in, IDA PMID:9111015; IDA PMID:9748272; IEA; ISO
- Slc46a1 (solute carrier family 46, member 1): involved in, IDA PMID:17962486; IEA; ISO

Identifier: GO:1904447
Synonyms: folate import into cell
Parent terms: is a import across plasma membrane; is a folate transmembrane transport
